Organism: Homo sapiens
Source: Enrichr library Rummagene transcription factors
Set type: gene sets mined from supplementary tables of open-access papers
Resource: https://rummagene.com/

Genes (37):
- CALM1 (calmodulin 1)
- SH3BGRL2 (SH3 domain binding glutamate rich protein like 2)
- SFXN5 (sideroflexin 5)
- H2AC20 (H2A clustered histone 20)
- TNNI3 (troponin I3, cardiac type)
- SLC6A15 (solute carrier family 6 member 15)
- RB1 (RB transcriptional corepressor 1)
- U2AF1L4 (U2 small nuclear RNA auxiliary factor 1 like 4)
- DNAJC1 (DnaJ heat shock protein family (Hsp40) member C1)
- CEP97 (centrosomal protein 97)
- RECK (reversion inducing cysteine rich protein with kazal motifs)
- PEX11B (peroxisomal biogenesis factor 11 beta)
- RHBDD1 (rhomboid domain containing 1)
- RNF146 (ring finger protein 146)
- TPI1 (triosephosphate isomerase 1)
- GSTM2 (glutathione S-transferase mu 2)
- BLOC1S6 (biogenesis of lysosomal organelles complex 1 subunit 6)
- RARA (retinoic acid receptor alpha)
- USP30 (ubiquitin specific peptidase 30)
- STX16 (syntaxin 16)
- EDNRB (endothelin receptor type B)
- RPLP2 (ribosomal protein lateral stalk subunit P2)
- TTLL7 (tubulin tyrosine ligase like 7)
- TTC19 (tetratricopeptide repeat domain 19)
- METTL2B (methyltransferase 2B, tRNA N3-cytidine)
- MED17 (mediator complex subunit 17)
- CDKN2A (cyclin dependent kinase inhibitor 2A)
- EML2 (EMAP like 2)
- METTL2A (methyltransferase 2A, tRNA N3-cytidine)
- LGALS8 (galectin 8)
- RNF34 (ring finger protein 34)
- DLX4 (distal-less homeobox 4)
- SAV1 (salvador family WW domain containing protein 1)
- MUC15 (mucin 15, cell surface associated)
- RFC2 (replication factor C subunit 2)
- CCL28 (C-C motif chemokine ligand 28)
- ASAP2 (ArfGAP with SH3 domain, ankyrin repeat and PH domain 2)

Gene set: PMC3470785-NIHMS377161-supplement-3.pdf-75-SIX4 SIX4
Study: PMC3470785
